Organism: Rattus norvegicus
Source: Alliance of Genome Resources disease annotations
Evidence codes: IEA electronic annotation

Associated genes (1):
- Adgrg6 (adhesion G protein-coupled receptor G6): implicated via orthology, IEA based on ADGRG6 (Hsa)

Disease: lethal congenital contracture syndrome 9
A lethal congenital contracture syndrome characterized by multiple flexion and extension contractures resulting from reduced or absent fetal movement that has material basis in homozygous mutation in the GPR126 gene on chromosome 6q24.
Identifier: DOID:0061265
Synonyms: ADGRG6-related condition; LCCS9
Parent terms: is a lethal congenital contracture syndrome
